Organism: Danio rerio
Source: Alliance of Genome Resources disease annotations
Evidence codes: IEA electronic annotation

Associated genes (1):
- lrp5 (low density lipoprotein receptor-related protein 5): implicated via orthology, IEA based on LRP5 (Hsa)

Disease: autosomal dominant osteopetrosis 1
An osteopetrosis characterized by autosomal dominant inheritance of generalized osteosclerosis that is most pronounced in the cranial vault, absence of increased fractures and has material basis in heterozygous mutation in the LRP5 gene on chromosome 11q13.
Identifier: DOID:0110937
Synonyms: autosomal dominant osteopetrosis type 1; autosomal dominant osteopetrosis, type I; OPTA1
Parent terms: is a autosomal dominant disease; is a osteopetrosis
